# ZFX (zinc finger protein X-linked)

Organism: Homo sapiens
Source: ChEA3 tissue library, ovary
Content: genes co-expressed with the factor in samples of this tissue

Co-expressed genes (300):
USP9X KDM6A ZNF451 ZYG11B SYAP1 PTAR1 MAN1A2 CREB1 HAPSTR1 ZNF322 ZNF33A UBR2 MOB1A ZNF543 SETX MORC3 FEM1B ZNF292 ZBTB44 H1-2 AFTPH MGA ARHGAP5 PCMTD1 FBXL5
LONP2 PLCG2 AHNAK SOCS6 SP3 ARHGEF12 KIAA0232 RO60 ZNF436 FHIP2A ZNF737 DENND4C PATJ ZNF268 FBXL4 OFD1 ZNF148 HIPK3 ZNF91 DDX6 MAP3K2 ZNF304 IQGAP1 FNIP1 PPP1R9A
ZNF800 ZNF680 BIRC6 ZNF626 FGD4 SAMD9 PCYOX1 CLOCK UBXN2B PRR14L SYNE2 ADD3 DENND1B REST VCPIP1 DIPK2A INO80D NCKAP1 DTX3L PHIP ZNF160 HBP1 TCP11L2 ZDHHC2 C1QTNF3-AMACR
ARSD PBRM1 ZNF254 LIN7C EPC1 TBL1XR1 ZMYM4 FAM135A RASSF9 RICTOR SPIN1 MAP9 CAND1 EFCAB14 VPS13C IL13RA1 H1-4 SLC44A1 MAP3K1 DMXL1 PNRC1 ZNF701 ZNF43 ANKIB1 ZNF808
RLIM MSR1 ZNF649 ELF2 RLF KANSL1L ZBTB41 FAM8A1 FZD3 KDM3B SHOC2 SLC5A3 TM9SF2 HEATR5A ZBTB10 ZNF250 KLHL24 ATP6AP2 PPEF2 H2BC4 FRMD4B ZNF880 TMSB4X RIF1 ZNF528
ZNF879 SKIL ZNF24 RIMBP3C EIF2AK2 MKLN1 EIF4E3 BNIP3P8 APPL1 H3C2 ZNF721 TNKS SMAD2 PARP14 EIF1AX SSR1 CREBRF PLLP UFL1 ALG10B WDFY1 RP11-311B14.1 PLXDC2 RP11-403E24.1 PPM1A
NRSN1 BMPR1A AHR GOLM2 BMPR2 CTD-2245F17.3 HECTD1 CAPN7 ATM LIG3 MIB1 DDX17 HCFC2 PUM1 SCAF11 BNIP3P26 CGGBP1 STAT3 LIFR SPAST BTN3A3 USP28 ZNF681 SFT2D2 ELK4
ZNF525 ZDHHC20 RAB22A KCTD12 CXorf38 PPP4R3B SF3B1 ZNF107 H1-3 EIF2S3 CFAP97 MAGT1 ZNF816 PIGN ZNF606 ZMYM2 NIPBL PPP6R3 TRAPPC11 RALGAPA1 SGMS1 ZNF736 SELENOP DDX60 ZBTB37
KMT2C TTC3 UTRN ESR1 VN1R85P MBOAT1 MGAT4A TAOK1 MTND2P11 CARF ZBTB20 CBX5 MYO9A ZNF564 WDR48 TMEM50B USP53 ZNF121 ZNF730 NPAT SEPTIN7P6 UHMK1 RESF1 ATOSA SESN3
TMEM106B VN1R84P HSPE1P13 SPG11 AKAP9 ZNF117 PCMTD2 GLRX5 PCM1 XPO1 CDC42 VPS13D PDXDC1 ZNF260 H2BC5 CTNNB1 RP11-160A9.3 RP11-330C7.3 ARHGAP12 RP11-322D14.1 DOP1A RNASE1 PPP1CB RMND5A ZNF426
PPP4R2 TC2N ZNF37A ZNF33B STK17B CTNND1 FBXO21 GABPA XIAP IFNAR1 ZBED6 ATRN SCAI DYRK2 PARP4 HNRNPLL ZFR TIA1 MANEA STON2 ACOX1 PPP2R5C RP11-277I20.2 TRIP11 TMTC3
AHI1 CUL5 EDEM3 LMAN1 EXOC1 AP000769.1 HSPE1P11 PRKCI CYBB CD164 FOXO3 GTF2I GPATCH2 GPBP1L1 TULP4 MOSPD2 MON2 TMEM245 H2BC8 PHC3 WWTR1 PEX1 H1-1 ZNF644 FRS2
